HP_ABNORMAL_DIFFUSION_WEIGHTED_CEREBRAL_MRI_MORPHOLOGY
Homo sapiens, MSigDB 2026.2.Hs, Human Phenotype Ontology

Abnormal diffusion weighted cerebral MRI morphology. A diffusion abnormality observed in diffusion-weighted magnetic resonance imaging (MRI) of the brain. Molecular diffusion refers to the notion that any type of molecule in a fluid (eg, water) is randomly displaced as the molecule is agitated by thermal energy. Restricted diffusion of water appears bright on diffusion-weighted images. [https://orcid.org/0000-0002-7440-8864, PMID:11058626]

Exact source: HP:0032615

Members (7):
- CST3 (cystatin C)
- FDXR (ferredoxin reductase)
- GCSH (glycine cleavage system protein H)
- MDGA2 (MAM domain containing glycosylphosphatidylinositol anchor 2)
- NDUFAF8 (NADH:ubiquinone oxidoreductase complex assembly factor 8)
- NOTCH3 (notch receptor 3)
- PPFIA3 (PPFI scaffold protein A3)
